GO0005814 centriole
Homo sapiens, miEAA, miRWalk GO mature

microRNAs (75):
hsa-miR-15b-5p, hsa-miR-128-3p, hsa-miR-21-5p, hsa-miR-93-5p, hsa-miR-484, hsa-miR-125a-5p, hsa-miR-30e-5p, hsa-miR-155-5p, hsa-miR-122-5p, hsa-miR-23b-3p, hsa-miR-221-3p, hsa-miR-340-5p, hsa-miR-335-5p, hsa-miR-126-3p, hsa-miR-615-3p, hsa-miR-30a-5p, hsa-miR-125b-5p, hsa-miR-425-5p, hsa-let-7e-5p, hsa-miR-542-3p, hsa-miR-146a-5p, hsa-miR-27a-3p, hsa-miR-584-5p, hsa-miR-22-3p, hsa-let-7c-5p,
hsa-miR-378a-3p, hsa-miR-92a-3p, hsa-miR-373-3p, hsa-miR-130b-3p, hsa-miR-124-3p, hsa-miR-375-3p, hsa-miR-16-5p, hsa-miR-27b-3p, hsa-miR-34a-5p, hsa-miR-1301-3p, hsa-miR-148b-3p, hsa-miR-192-5p, hsa-miR-19b-3p, hsa-miR-218-5p, hsa-let-7b-5p, hsa-miR-103a-3p, hsa-miR-328-3p, hsa-miR-197-3p, hsa-miR-18a-5p, hsa-miR-98-5p, hsa-miR-301a-3p, hsa-miR-1226-3p, hsa-miR-215-5p, hsa-miR-145-5p, hsa-miR-149-5p,
hsa-miR-203a-3p, hsa-miR-129-2-3p, hsa-miR-708-5p, hsa-miR-1-3p, hsa-miR-99b-3p, hsa-miR-29b-3p, hsa-miR-10a-5p, hsa-miR-423-5p, hsa-miR-193b-3p, hsa-miR-18a-3p, hsa-miR-15a-5p, hsa-miR-222-3p, hsa-miR-186-5p, hsa-miR-503-5p, hsa-miR-96-5p, hsa-miR-424-5p, hsa-miR-30b-5p, hsa-miR-101-3p, hsa-miR-17-5p, hsa-miR-7-5p, hsa-miR-1229-3p, hsa-miR-26b-5p, hsa-miR-324-3p, hsa-miR-30c-5p, hsa-miR-9-5p
